endoplasmic reticulum membrane organization
Sus scrofa, Gene Ontology annotations

A process that is carried out at the cellular level which results in the assembly, arrangement of constituent parts, or disassembly of an endoplasmic reticulum membrane.

Identifier: GO:0090158
Synonyms: endoplasmic reticulum membrane organisation
Parent terms: is a membrane organization; part of endoplasmic reticulum organization
Child terms with annotated genes: endoplasmic reticulum membrane fusion (4); endoplasmic reticulum tubular network membrane organization (5)
Aspect: biological process
Evidence codes: IBA biological aspect of ancestor; IEA electronic annotation

Genes annotated directly (3):
- LPCAT3 (lysophosphatidylcholine acyltransferase 3): involved in, IEA
- STX18 (syntaxin 18): involved in, IEA
- VAPB (VAMP associated protein B and C): involved in, IBA

Further genes annotated to more specific terms (7):
ATL1 ATL2 ATL3 BNIP1 RTN2 RTN4 VCPIP1
